# GTEx Colon 20-29 vs 50-59

Organism: Homo sapiens
Source: Harmonizome dataset GTEx Tissue-Specific Aging Signatures
Set type: tissue sample
Association: gene-tissue sample associations by differential expression of gene across tissue samples
Measurement: gene expression by RNA-seq

aging signature described by "GTEx [Tissue] [Background Age] vs [Sample Age]" (Genotype Tissue Expression)

Increased expression (249):
PTCHD4 EDA2R EYA4 CDKN2A HEIH TMEM140 DNAJB2 MIR34AHG CFAP96 TMEM42 SMG9 ANKRD37 KCNQ1OT1 C12orf76 SETBP1-DT HOXA4 ABCB5 HRG-AS1 TPRA1 NPFF ZBED8 ZNF610 RFNG MYPOP IGIP
THBS3-AS1 NOL3 COPS7B TBX6 MELTF-AS1 HIF1A-AS3 MAX KCTD21-AS1 LINC00847 RPL17P50 SRRM3 KRABD4 THAP3 TBX19 LMAN2L TCP10L FAM180A UBA6-DT FAM50A CEP162 CEP44 LINC00294 LINC00662 BET1 PLA2G4B
C17orf67 COMT TMEM81 ZGLP1 RFTN2 INTS6-AS1 ZMAT3 TK2 EIF3J-DT MS4A14 UCN CLK1 SORBS3 SWI5 ZNF785 ANKRD23 ANKS3 FOXP1-DT PTPDC1 KIAA0753 PPP1R3G HBA2 P4HA1 SCARNA17 PEX6
GNRH1 OSER1-DT ZNF691 SEMA4F LINC01933 RHAG ZNF692 ATXN2 TDRD10 ITGBL1 GATD1-DT NPIPA2 PTH1R ANKRD13D MAF KRT8P12 CLDN5 LYSMD1 BNIP3 PCBP1-AS1 SLC38A6 XPNPEP3 LRRC37A3 ZNF630 SAXO4
LOC101927164 RANBP10 CEP57L1 STARD3 CCDC154 LOC100996660 YPEL4 GRIA1 HBB CDKN1B SPON2 AGPAT1 DNASE1L2 OTUD5 ZNF133 HLA-F-AS1 RABL2A LINC02609 LRP2BP FAM149B1 FDX2 GBGT1 DCAKD FMO3 ZFTRAF1
CEP19 TMC2 HSF4 ASB3 ZNF616 PARP10 CCDC28A RASSF1 SCN1B RAD52 YEATS2 RBM5 BGLAP PDGFA SEPTIN4 DHRS3 RORB EVA1B ZNF341 ZNF540 SNHG26 RBM10 HEMK2 USP34-DT LOC100130691
UBQLNL PPM1K KAT2A HS1BP3 SLC13A4 MIIP ASB16-AS1 EGFL8 TMEM221 AAAS SPATA41 GAB1 ZBTB25 NUBP2 MGC16275 WDFY3-AS2 ZEB1-AS1 BBS12 ECM1 PLEKHA8 DICER1-AS1 CNOT3 ZNF836 SLC6A12-AS1 PCDH10-DT
AIP VWCE DDB2 ZNF594 DRC9 ST7L MCOLN3 TAF12 ATP6AP1-DT TCEANC MMP17 LINC03002 COMP CBLN3 LINC00921 THAP2 NR2F1-AS1 LYG1 PLGLB1 GPNMB EZH1 RPS4XP16 JDP2 RADX RNF215
LINC00449 ACBD4 MYOT HOMER3 PLSCR4 ATG12 FAM186A LOC124900964 OTOF LRRC37B ACD PRCD SIRT4 MAN2B2 TRMT10B MAP4K3-DT TMEM91 OGG1 NOX4 CABYR YJEFN3 C1orf21-DT FBF1 ADA LUC7L
ASPA SNAI3-AS1 C16orf89 YPEL3 PRELID3A C19orf44 C12orf57 TRIM52 RIBC1 ASPRV1 FBXO24 UBE2B ATOH8 SMIM29 USF2 LINC01354 RAPGEF3 LINC-PINT CCS OGFR PTCH2 FMO2 SIAH2 ZNF248

Decreased expression (250):
CNTF, CHAMP1, TRMT10C, FASTKD2, ZNF669, WDR43, FASTKD5, ZNF587B, YTHDF2, UTP3, ZNF324, PP2D1, DDX28, IPPK, ZNF629, CLP1, SCAF8, MAT2A, SLC25A44, URB2, ZNF800, UTP15, ETV3, CEBPZ, ZBTB39,
MPHOSPH10, LINC02614, GFM1, MIEF1, ZBTB24, LINC02615, ARG1, SP2-DT, KIAA0232, GRIN3A, FAF2, DIS3, MIR22HG, DDX20, CCNJ, RBM12, POLR2B, QRICH1, TRMT6, WAPL, PITX1-AS1, NAF1, LINC00852, PLAA, YRDC,
KTI12, PRMT6, ABT1, NOLC1, HNRNPK, NCR3LG1, LTV1, RIPK1, PDCD2, DHX33, TMEM70, PIGW, WDR3, ALG11, TBC1D14, MARS2, AKAP8, CCNT1, SNORA48, RAMAC, MTA2, TGS1, TSSK4, NIP7, NANP,
MAP10, GSPT1, PKDREJ, WBP11, TFAM, MASP2, NUP153, ZSCAN25, MTPAP, NOP9, SDE2, WRN, CISH, YTHDF1, ECE1-AS1, DNTTIP2, GTF3C4, RPUSD2, HSPA9, CUL4A, GPR75, PPP1R15B, RSPH4A, SELE, GRPEL1,
PDE12, KHDRBS1, GP1BA, G3BP1, ZC3H12A, LANCL2, TRAPPC10, RNF139, PEX1, TP53RK, PSME3, NFKBIZ, ASS1P12, EDRF1-AS1, POLE3, PDZD8, ID1, PSMG1, GTPBP4, RPS6KA3, RBM15B, MYC, EIF4A3, MOCS3, HPS6,
THUMPD3, PRDM4, IDH3A, MRPL32, PAXIP1, ATMIN, NHLRC1, MRPS30, TYW2, SRP72, THAP12, MTHFR, PTRH2, SNRNP200, HENMT1, USP10, ZSCAN32, NRIP1, SRFBP1, BTBD3, AGFG1, CHD1, M6PR, TPR, EXOSC2,
DDX21, LINC01465, CCDC71, TAF5L, DCAF13, KMT2D, SEC23IP, IL1R2, POLR1F, NOL11, HPDL, HNRNPA0, APEX1, CDK12, CIRBP-AS1, COA7, PGAP1, SUPV3L1, DGAT2, DHX9, TSN, NUCLEOLIN, RIOK2, NUP88, DHX8,
TAF9, LINC00562, CCNK, AIMP2, ATP6V0A2, LRG1, CCNYL1, NME9, NOP58, TCP1, RIOX1, DNAJC14, RALGAPA1, ELK1, HELZ2, MRPL39, XPO4, UTP23, SELL, MYSM1, CHPF2, BRIX1, DLD, ADNP2, NSUN2,
SNORD22, AFG3L2, PRPF40A, HSPA14, TFIP11, HMGXB4, NOMO2, ABHD12B, SFPQ, HOXA10-AS, MIDN, XRN2, EIF5, ADIPOQ, RAPH1, DCAF1, USP7, HECTD1, AQR, CHUK, ATP2A2, LRBA, NCOA4, RNF40, DKC1,
ATP13A3, ARPC5L, MAN2A1, GNPNAT1, UBIAD1, POLR1C, DHX36, PSMD12, ANKRD18EP, UQCC4, ADAM17, SMU1, FGFRL1, RRN3, BMP2K, COX11, USP16, TWNK, LCMT2, TGFBRAP1, DOLK, RANBP6, PPIF, KLHL36, C18ORF21
